# Basal cells, Brain

Organism: Homo sapiens
Source: singleCellBase
Tissue: Brain

Markers, PMID 32066986 (1):
- SOX2 (SRY-box transcription factor 2)

Markers, PMID 32066986 (1):
- KRT5 (keratin 5)

Markers, PMID 32066986 (1):
KI67

Subtypes: Horizontal basal cells; Proliferative globose basal cells
Papers: Single-cell analysis of olfactory neurogenesis and differentiation in adult Humans
